Organism: Homo sapiens
Source: miEAA, miRBase Pubmed precursor

microRNAs (34):
- hsa-let-7a-1
- hsa-let-7a-2
- hsa-let-7a-3
- hsa-let-7b
- hsa-let-7c
- hsa-let-7d
- hsa-let-7e
- hsa-let-7f-1
- hsa-let-7f-2
- hsa-mir-15a
- hsa-mir-16-1
- hsa-mir-16-2
- hsa-mir-17
- hsa-mir-18a
- hsa-mir-19a
- hsa-mir-19b-1
- hsa-mir-19b-2
- hsa-mir-20a
- hsa-mir-21
- hsa-mir-22
- hsa-mir-23a
- hsa-mir-24-1
- hsa-mir-24-2
- hsa-mir-25
- hsa-mir-26a-1
- hsa-mir-26a-2
- hsa-mir-26b
- hsa-mir-27a
- hsa-mir-28
- hsa-mir-29a
- hsa-mir-30a
- hsa-mir-31
- hsa-mir-32
- hsa-mir-33a

microRNA set: 11679670
